# Hypoplastic amelogenesis imperfecta

Organism: Homo sapiens
Source: Orphanet rare diseases and associated genes

Associated genes (6):
- SP6 (Sp6 transcription factor): disease-causing germline mutation(s), PMID:32167558 PMID:33652941
- ITGB6 (integrin subunit beta 6): disease-causing germline mutation(s) (loss of function), PMID:24305999
- ACP4 (acid phosphatase 4): disease-causing germline mutation(s) (loss of function), PMID:27843125
- ENAM (enamelin): disease-causing germline mutation(s), PMID:11978766 PMID:14684688
- LAMB3 (laminin subunit beta 3): disease-causing germline mutation(s), PMID:23632796
- AMBN (ameloblastin): disease-causing germline mutation(s), PMID:24858907

Identifier: ORPHA:100031
Parent terms: is a Amelogenesis imperfecta
